Gene set: integral component of plasma membrane (GO:0005887)
Species: Caenorhabditis elegans
Database: WormEnrichr library GO Cellular Component AutoRIF Predicted zscore
Set type: genes predicted for the term from their co-expression with genes already linked to it

Genes (200):
acy-1, acy-3, aex-3, afd-1, ajm-1, alg-1, apa-2, apb-1, apl-1, arrd-25, asd-2, atgp-1, B0198.3, bam-2, bicd-1, blmp-1, C02B10.3, C05A9.2, C06B8.7, C11E4.6, C34C12.6, C46C2.2, cbp-1, cdh-1, cdh-9,
ceh-20, cfi-1, clc-6, clc-8, col-76, crb-1, ctbp-1, ddr-1, ddr-2, deb-1, dep-1, dgn-1, dip-2, dnbp-1, dyc-1, dyn-1, dys-1, efn-2, egl-15, egl-19, egl-30, egl-44, egl-8, emb-9, ephx-1,
epi-1, eps-8, exc-7, F10G8.8, F11D5.1, F14B8.5, F26F12.3, F33G12.6, F42C5.9, F43B10.1, F52G3.1, F54E4.3, F57A8.1, fasn-1, fdgt-1, fln-2, fmil-1, frm-2, frm-3, frm-5.1, frm-7, ftt-2, gid-2, gldi-7, gly-6,
gogo-1, gpb-1, grdn-1, H11E01.3, hbl-1, hda-4, hif-1, hlb-1, hlh-30, hst-3.2, hum-4, igcm-1, inx-1, inx-13, inx-5, jac-1, jmjd-3.1, jph-1, K09F5.6, kin-2, kin-29, klc-2, lam-2, ldb-1, let-2,
let-526, lin-14, lin-17, lin-59, lrch-1, ltd-1, madd-2, mig-10, mig-15, mig-6, miz-1, mrp-1, myrf-2, nab-1, ncam-1, nhr-3, nlr-1, noah-1, noah-2, pac-1, pan-1, pat-2, pat-4, pes-4, pitp-1,
plx-2, ptp-1, ptp-3, ptrn-1, pxn-2, R03H10.2, rga-9, rho-1, rig-1, rig-3, rrc-1, rsbp-1, rsf-1, sax-3, scd-1, sem-4, set-19, shn-1, slo-1, sma-9, smp-1, snf-1, spc-1, sup-12, sup-37,
syd-1, syd-2, syg-1, syg-2, sym-1, T04B8.5, T19C3.4, T19C4.1, T23F2.2, T28D6.4, tag-278, tax-6, tln-1, tmc-2, tmem-184, toca-1, tpa-1, tsp-14, ttyh-1, tub-2, uig-1, unc-1, unc-112, unc-33, unc-36,
unc-43, unc-44, unc-52, unc-53, unc-6, unc-70, unc-73, unc-83, vab-10, vab-3, W01C8.5, W03G11.4, W06H8.6, wdr-62, wrk-1, Y39G10AR.11, Y57G11C.31, Y64G10A.7, Y75B8A.6, zag-1, zfh-2, zfp-1, ZK265.7, ZK287.1, zoo-1
